Organism: Saccharomyces cerevisiae
Source: Enrichr library PPI Hub Proteins
Set type: proteins that physically interact with the named protein or belong to its complex
Resource: http://amp.pharm.mssm.edu/X2K

Genes (491):
ASR1, YDJ1, RRP6, ZDS2, TTI2, MNN10, MSN5, TSR1, CHS5, AOS1, CSE1, DOA4, NUP2, MCT1, APL3, VMA8, SSE2, MED1, TFB3, DIM1, MBA1, MDJ1, YCP4, SSB2, OST1,
OLA1, NIP7, TEF1, SEC15, PDX1, KAP104, SEC2, ERG13, BRL1, PRO3, CHC1, WTM1, MDM10, RPA34, PWP1, TRS20, SEC23, KAP122, ERV29, ERG25, PIM1, RTN1, MED2, RVS167, KIN82,
ACS2, NPA3, PXL1, HOM2, RER2, CKA1, GTR2, RCO1, ROM2, NUP84, ECM1, MOT1, MSH6, HMG1, PMR1, SLX9, ULP2, CDC28, OXR1, KGD2, UTP18, DBP6, CDC55, PCL6, YEH1,
SPT6, UBP3, PYK2, BEM2, BET3, NUP53, GEM1, PRS3, BUB2, MCM5, RIC1, POP2, DEF1, SPE3, SSE1, NIP1, PUF3, GCN3, COQ6, RAD51, RET2, LAC1, APE2, VHR1, FUR1,
DTD1, PDR15, SSB1, RGD1, SIL1, DSF2, DBP8, DOM34, TUB3, FDC1, CPA2, GSH1, DPM1, UBP15, RNR2, SEC16, GLT1, MSH3, GDH2, RGR1, PRP43, MRP1, RAD52, MAS1, YOR1,
TYR1, SAP185, ROX3, CDC60, POB3, NOT3, ILV3, FAP7, RRP5, ELO3, NMD4, POR1, HIS4, PIR1, PSE1, SEC27, CYC3, SEC63, MAM33, SRB6, CCT3, UTP21, RVB2, CAR1, HMG2,
IES3, STI1, RPL18A, SBP1, MRPL16, STE4, PHO86, RFA1, RRP12, RSR1, TIF35, NOP6, VID24, RTS2, SWI3, UFE1, SOH1, GAA1, DUG3, VPS13, CDC27, SNX41, FTH1, APE1, VMA5,
FSF1, SMY2, ICE2, MAE1, EXO84, PDB1, CRM1, HRK1, KEL1, SEC1, KEX2, FOL1, VMA1, SEC31, GCN1, MPE1, MET7, MIS1, RTG2, PDR12, ILV2, PRI2, DCP1, STE5, IFA38,
GPD2, VPH1, COG8, NMD5, HAM1, KRE33, JSN1, ERG24, SRV2, ART5, FAR8, SEC28, POL2, UTP15, SMI1, NOP58, PSA1, SKI2, GCN2, RLI1, LAP3, MUM2, MRPL22, KGD1, FIP1,
SAC1, YSH1, SUA7, KEX1, CTP1, ERD2, RAD16, MTC2, CHS2, RTG1, PHR1, GGC1, SVL3, NRP1, OPI1, LSM12, ARB1, HIS1, SEC7, HAL9, CAB5, CCR4, NIF3, RET1, HCH1,
YAT1, AMN1, FAL1, URA7, NTH1, MAK21, CAF40, PIN4, IST1, PHO91, AHA1, SPO7, CBF5, CDC9, TUF1, CRZ1, SLA1, ERP2, UBP14, SPB4, ACC1, ABP140, MAM3, VMA4, DED81,
MGE1, NOP13, RKM3, RPS0A, TSL1, GCS1, ARO1, ASP1, LCB2, CTF4, HER2, TFS1, UTP6, COG4, UBP1, TSC13, NAN1, LSP1, PAH1, COX13, SYC1, KRI1, YHB1, OKP1, ESF1,
CBK1, VPS41, MSH2, GPT2, HIS3, BZZ1, LAT1, GET4, MAF1, MCM1, RAV2, NOG1, FAR1, SCS2, SLN1, MDS3, LSB3, VMA6, HXT7, TEF4, RPN13, HSP26, NBP35, GET3, RSC3,
EDC3, LAA1, NOG2, APD1, RPL23A, MRS4, APA1, MES1, RIB1, SIW14, DPB2, YTA6, RFX1, MRPS35, SUP35, LYS12, VPS30, MET18, PRP46, RPC40, ANP1, LST8, PBS2, BSD2, CDC48,
RAV1, PWP2, SKN7, RSA3, CTF18, UBA1, YBP1, CDC45, DRS2, TRP3, NPL4, NAM7, NAB3, MTR3, MIR1, TCB3, APL4, ADH3, NUC1, GCN5, EAF3, SYS1, MPA43, CAM1, NAB6,
SEC53, MCM4, SAM1, ERV25, OLE1, MFT1, YAP1801, BCH1, MRPS16, RRP45, SCS7, HSP42, MAK5, THI3, RAM1, IRR1, DPS1, DBF2, PEP8, RPB2, RPO31, SPT5, RBG2, RFC4, RNA14,
PRP28, YTA12, UFD4, GDH1, RSC58, FCP1, NHP6A, INO80, SKS1, SUR2, SMC3, SND3, PHB2, CWC2, ABF2, CRD1, SCP160, RPT1, MCR1, FUN19, GLC3, DNM1, BEM1, FAA4, IXR1,
GCD11, ALG12, RIX7, IBA57, BRX1, FES1, NOT5, SRP54, CDC39, PTA1, FUR4, CDC16, IGO1, STE2, YKT6, SOL4, YME2, NEW1, NTE1, PTM1, UTP10, SKT5, RPO26, THP2, GCD7,
ABF1, VMA7, GCD14, SEC5, MCM6, SSK1, NHP6B, ILS1, VMA10, MHR1, PIC2, UBA4, RSM24, GCD2, IDH2, YNK1, COQ4, ARP7, SPT8, DLS1, NDC1, HHF1, ARP4, SAP155, CKI1,
NCE102, BMH2, MRP4, ADE6, RSC8, DSN1, TAF4, TOM71, SFB2, NUP188, NAM9, ARX1, SIT4, KAP114, NUP133, SXM1

Gene set: VMA2
